# basal cell layer of dorsal pelvic urethra of male

Organism: Mus musculus
Source: Alliance of Genome Resources curated wild-type expression
Aspect: anatomical structure

Genes expressed here (42):
- Grhl2 (grainyhead like transcription factor 2): (TS25, RNA in situ); (TS25, RNA in situ) PMID:21905163
- Lrp5 (low density lipoprotein receptor-related protein 5): (TS25, RNA in situ) PMID:21905163; (TS25, RNA in situ); 1 more
- Itga3 (integrin alpha 3): (TS25, RNA in situ) PMID:21905163; (TS25, RNA in situ)
- Wnt2 (WNT family member 2): (TS28, RNA in situ)
- Mif (macrophage migration inhibitory factor (glycosylation-inhibiting factor)): (TS25, RNA in situ); (TS25, RNA in situ) PMID:21905163
- Wnt3a (WNT family member 3A): (TS25, RNA in situ); (TS28, RNA in situ)
- Pelo (pelota mRNA surveillance and ribosome rescue factor): (TS25, RNA in situ); (TS25, RNA in situ) PMID:21905163
- Snai3 (snail family zinc finger 3): (TS25, RNA in situ); (TS25, RNA in situ) PMID:21905163
- Baz2a (bromodomain adjacent to zinc finger domain, 2A): (TS25, RNA in situ); (TS25, RNA in situ) PMID:21905163
- Wnt10a (WNT family member 10A): (TS25, RNA in situ); (TS28, RNA in situ)
- Dnmt1 (DNA methyltransferase 1): (TS26, RNA in situ); (TS25, RNA in situ); 4 more
- Kdm1a (lysine (K)-specific demethylase 1A): (TS26, RNA in situ); (TS28, RNA in situ); 5 more
- Wdr77 (WD repeat domain 77): (TS25, RNA in situ); (TS25, RNA in situ) PMID:21905163
- Rac1 (Rac family small GTPase 1): (TS25, RNA in situ) PMID:21905163; (TS25, RNA in situ)
- Ilf3 (interleukin enhancer binding factor 3): (TS25, RNA in situ); (TS25, RNA in situ) PMID:21905163
- Ptk2 (PTK2 protein tyrosine kinase 2): (TS25, RNA in situ); (TS25, RNA in situ) PMID:21905163
- Tmprss2 (transmembrane protease, serine 2): (TS25, RNA in situ)
- Dnmt3a (DNA methyltransferase 3A): (TS27, RNA in situ); (TS24, RNA in situ); 4 more
- Itga6 (integrin alpha 6): (TS25, RNA in situ); (TS25, RNA in situ) PMID:21905163
- Fgf9 (fibroblast growth factor 9): (TS25, RNA in situ); (TS25, RNA in situ) PMID:21905163
- Cd24a (CD24a antigen): (TS25, RNA in situ) PMID:21905163; (TS25, RNA in situ); 1 more
- Mbd2 (methyl-CpG binding domain protein 2): (TS24, RNA in situ); (TS25, RNA in situ); 2 more
- Ror2 (receptor tyrosine kinase-like orphan receptor 2): (TS25, RNA in situ); (TS25, RNA in situ) PMID:21905163
- Axin2 (axin 2): (TS25, RNA in situ)
- Dnmt3b (DNA methyltransferase 3B): (TS25, RNA in situ); (TS25, RNA in situ) PMID:21905163; 2 more
- Eaf2 (ELL associated factor 2): (TS25, RNA in situ) PMID:21905163; (TS25, RNA in situ)
- Wnt16 (WNT family member 16): (TS25, RNA in situ)
- Sprr1a (small proline-rich protein 1A): (TS28, RNA in situ)
- Lef1 (lymphoid enhancer binding factor 1): (TS25, RNA in situ) PMID:21905163
- Wnt6 (WNT family member 6): (TS25, RNA in situ); (TS28, RNA in situ)
- Nkx3-1 (NK3 homeobox 1): (TS25, RNA in situ); (TS26, RNA in situ)
- Lrp6 (low density lipoprotein receptor-related protein 6): (TS25, RNA in situ) PMID:21905163
- Wnt5a (WNT family member 5A): (TS28, RNA in situ)
- Wnt7b (WNT family member 7B): (TS25, RNA in situ)
- Krt7 (keratin 7): (TS25, RNA in situ); (TS25, RNA in situ) PMID:21905163
- Rnf187 (ring finger protein 187): (TS25, RNA in situ); (TS25, RNA in situ) PMID:21905163
- Bmi1 (Bmi1 proto-oncogene, polycomb ring finger): (TS25, RNA in situ) PMID:21905163; (TS25, RNA in situ)
- Rgs5 (regulator of G-protein signaling 5): (TS25, RNA in situ) PMID:21905163; (TS25, RNA in situ)
- Sema3c (sema domain, immunoglobulin domain (Ig), short basic domain, secreted, (semaphorin) 3C): (TS25, RNA in situ) PMID:21905163
- Krt14 (keratin 14): (TS25, RNA in situ); (TS25, RNA in situ) PMID:21905163
- Wnt4 (WNT family member 4): (TS28, RNA in situ)
- Cdh1 (cadherin 1): (TS25, RNA in situ); (TS25, RNA in situ) PMID:21905163; 1 more

Identifier: EMAPA:32260
Parent terms: part of epithelium of dorsal pelvic urethra of male; part of basal cell layer of pelvic urethra of male
